Organism: Gallus gallus
Source: Gene Ontology annotations
Aspect: biological process
Evidence codes: IBA biological aspect of ancestor; IEA electronic annotation; ISS sequence or structural similarity

Genes annotated directly (3):
- LOC107057318 (uncharacterized LOC107057318): involved in, IBA; IEA
- NFE2L1 (nuclear factor, erythroid 2 like 1): involved in, ISS PMID:22586274
- SURF4 (surfeit 4): involved in, IEA; ISS

Genes annotated directly: involved in, IBA (12):
ABHD4, ABHD8, ADCK1, CLN8, PNPLA1, PNPLA1L, PNPLA2, PNPLA4, TLCD3A, TLCD3B, TLCD4, TM6SF2

Genes annotated directly: involved in, IEA (12):
- ABCB1 (ATP binding cassette subfamily B member 1)
- ABCB11 (ATP binding cassette subfamily B member 11)
- ANGPTL3 (angiopoietin like 3)
- APOA4 (apolipoprotein A4)
- ATP13A2 (ATPase 13A2)
- BLOC1S6 (biogenesis of lysosomal organelles complex 1 subunit 6)
- CCDC127 (coiled-coil domain containing 127)
- CEBPA (CCAAT/enhancer binding protein alpha)
- HPS6 (HPS6, biogenesis of lysosomal organelles complex 2 subunit 3)
- NR1D2 (nuclear receptor subfamily 1 group D member 2)
- NR1H3 (nuclear receptor subfamily 1 group H member 3)
- RAB30 (RAB30, member RAS oncogene family)

Further genes annotated to more specific terms (70):
- LIMA1 (LIM domain and actin binding 1)
- TLCD2 (TLC domain containing 2)
- FBN1 (fibrillin 1)
- ABCA2 (ATP binding cassette subfamily A member 2)
- ENPP7 (ectonucleotide pyrophosphatase/phosphodiesterase 7)
- SLC25A46 (solute carrier family 25 member 46)
- LOC771362 (pancreatic triacylglycerol lipase-like)
- TLCD1 (TLC domain containing 1)
- PLA2G12B (phospholipase A2 group XIIB)
- ORMDL1 (ORMDL sphingolipid biosynthesis regulator 1)
- OSBPL8 (oxysterol binding protein like 8)
- TMEM97 (transmembrane protein 97)
- GPHRB (golgi pH regulator B)
- GRAMD1B (GRAM domain containing 1B)
- FUNDC2 (FUN14 domain containing 2)
- LOC419888 (bile acid receptor-like)
- OSBPL9 (oxysterol binding protein like 9)
- NPC1 (NPC intracellular cholesterol transporter 1)
- CYP7B1 (cytochrome P450 family 7 subfamily B member 1)
- LAMTOR1 (late endosomal/lysosomal adaptor, MAPK and MTOR activator 1)
- MYLIP (myosin regulatory light chain interacting protein)
- LDAH
- C1QTNF3 (C1q and TNF related 3)
- NR1H4 (nuclear receptor subfamily 1 group H member 4)
- INSIG1 (insulin induced gene 1)
- PNLIPRP1 (pancreatic lipase related protein 1)
- CYP7A1 (cytochrome P450 family 7 subfamily A member 1)
- ABCG5 (ATP binding cassette subfamily G member 5)
- RILP (Rab interacting lysosomal protein)
- TSKU (tsukushi, small leucine rich proteoglycan)
- EXFABP (extracellular fatty acid-binding protein)
- ABCG8 (ATP binding cassette subfamily G member 8)
- DISP3 (dispatched RND transporter family member 3)
- RAB18 (RAB18, member RAS oncogene family)
- PCSK9 (proprotein convertase subtilisin/kexin type 9)
- ABCA1 (ATP binding cassette subfamily A member 1)
- OSBPL10 (oxysterol binding protein like 10)
- A0A8V0ZRJ7
- NR1D1 (nuclear receptor subfamily 1 group D member 1)
- POLD1 (DNA polymerase delta 1, catalytic subunit)
- ABCG4 (ATP binding cassette subfamily G member 4)
- HDAC9 (histone deacetylase 9)
- PNLIPRP3 (pancreatic lipase related protein 3)
- OVOA (ovomucin subunit alpha)
- PLA2G10 (phospholipase A2 group X)
- SIRT1 (sirtuin 1)
- ABCA5 (ATP binding cassette subfamily A member 5)
- LIPC (lipase C, hepatic type)
- APOB (apolipoprotein B)
- HNF4A (hepatocyte nuclear factor 4 alpha)
- ORMDL2 (ORMDL sphingolipid biosynthesis regulator 2)
- APOC3 (apolipoprotein C3)
- ABCG1 (ATP binding cassette subfamily G member 1)
- LDLRAP1 (low density lipoprotein receptor adaptor protein 1)
- SCARB1 (scavenger receptor class B member 1)
- APOA5 (apolipoprotein A5)
- RAB7A (RAB7A, member RAS oncogene family)
- CETP (cholesteryl ester transfer protein)
- ANGPTL4 (angiopoietin like 4)
- LRP5 (LDL receptor related protein 5)
- DGAT2 (diacylglycerol O-acyltransferase 2)
- LPL (lipoprotein lipase)
- LCAT (lecithin-cholesterol acyltransferase)
- CYP39A1 (cytochrome P450 family 39 subfamily A member 1)
- APOA1 (apolipoprotein AI)
- LIPG (lipase G, endothelial type)
- OSBPL11 (oxysterol binding protein like 11)
- EPHX2 (epoxide hydrolase 2)
- OVOB (ovomucin subunit beta)
- A0A8V1A3Y0

GO term: lipid homeostasis
Any process involved in the maintenance of an internal steady state of lipid within an organism or cell.
Identifier: GO:0055088
Parent terms: is a chemical homeostasis
Child terms with annotated genes: fatty acid homeostasis (5); acylglycerol homeostasis (25); phospholipid homeostasis (14); sterol homeostasis (58); intracellular sphingolipid homeostasis (3)
